GO term: blood vessel diameter maintenance
Species: Sus scrofa
Database: Gene Ontology annotations
Description: Any process that modulates the diameter of blood vessels.
Identifier: GO:0097746
Synonyms: blood vessel diameter homeostasis; regulation of blood vessel diameter
Parent terms: is a vascular process in circulatory system; is a regulation of tube diameter; part of blood circulation
Child terms with annotated genes: maintenance of blood vessel diameter homeostasis by renin-angiotensin (2); regulation of vasoconstriction (30); vasoconstriction (13); vasodilation (16)
Aspect: biological process
Evidence codes: IEA electronic annotation

Genes annotated directly: involved in, IEA (8):
ADCY6 ADRB2 AGTR2 GCLC P2RY2 UTS2 UTS2B UTS2R

Further genes annotated to more specific terms (53):
OLR1, ADORA2B, AVPR1A, FBN1, ADRA2B, KNG1, DRD1, HTR1B, NOS3, ADRA1D, INS, HTR7, ADRA2C, TRPV4, OXTR, HRH1, AGT, ADRA1A, AVP, ITGB1, DOCK5, HTR1D, HRH2, HTR1A, RGS2,
ADM, MYL9, ADRB3, ADRA1B, EDN1, EDN2, TBXA2R, ADRB1, AVPR1B, EDN3, SVEP1, ADRA2A, ADORA1, EDNRA, KCNMA1, AGTR1, ATP2B1, BDKRB2, HTR2B, AVPR2, CALHM5, SOD1, F2R, F2RL1, FGG,
MYLK, ZDHHC21, EDNRB
